Organism: Homo sapiens
Source: Enrichr library Rummagene signatures
Set type: gene sets mined from supplementary tables of open-access papers
Resource: https://rummagene.com/

Labelled up (10):
- HLA-DMB (major histocompatibility complex, class II, DM beta)
- HLA-DOA (major histocompatibility complex, class II, DO alpha)
- HLA-DQA1 (major histocompatibility complex, class II, DQ alpha 1)
- HLA-DQA2 (major histocompatibility complex, class II, DQ alpha 2)
- HSPA1L (heat shock protein family A (Hsp70) member 1 like)
- HSPA2 (heat shock protein family A (Hsp70) member 2)
- HSPA4 (heat shock protein family A (Hsp70) member 4)
- RFXANK (regulatory factor X associated ankyrin containing protein)
- TAP1 (transporter 1, ATP binding cassette subfamily B member)
- TAPBP (TAP binding protein)

Gene list: PMC5987482-12864 2018 4810 MOESM6 ESM.xlsx-Risk Up Down-Unnamed 19
Study: PMC5987482
